# SEC11C

Organism: Homo sapiens
Source: Harmonizome dataset Pathway Commons Protein-Protein Interactions
Set type: interacting protein
Association: protein-protein associations from low-throughput or high-throughput protein-protein interaction data
Measurement: association by data aggregation

SEC11 homolog C (S. cerevisiae).  (NCBI Entrez Gene Database, 90701)

Genes (407):
RPS26, DENND3, RALGAPA1, CTR9, HCFC2, HADHB, RPL10, MAP3K5, CPSF2, ZNF586, LOX, RPS15, XKRX, CCM2L, PSMC1, CLSTN1, KIAA0319, MATN4, SSR1, CNTN5, DUSP15, UQCRFS1, KIF20B, NUP98, TAF2,
MCF2L2, CBFB, ADNP, BAHCC1, RUNX2, USP10, TMEM131L, SHE, PPP2R3B, RPL3L, RPL32, CDV3, BUB1, LUZP1, SMYD4, RPL5, CSMD2, RRM1, TPH1, ERP44, RPS17, RPL18A, H1-1, GPR158, SYNE1,
RPS18, EHHADH, DDOST, MCTP2, RPL4, CNOT11, TNFRSF18, LIMS1, DPM1, CACNA1G, KANK2, OTUD4, PFDN2, IL16, ATP5PO, H2BC14, RRP1B, RPS3, LGALS1, RPS4X, AVP, ZBTB40, CALCOCO2, RUNX1, SETX,
HSD17B4, EPC1, RAB11FIP5, RPS8, RPL31, RPS16, FOXC2, ETV6, GEMIN5, BRWD1, HNF4A, RPS5, AIFM2, ABCA1, MCM4, MRTFA, USP48, RPS20, ABRA, ACACA, RPL26, EDN1, RPL14, MIB1, NPTX2,
RPL39, NAV3, H2AZ1, DDX47, SEC61A2, RAG1, WDFY3, FERMT3, ACACB, CYBA, NOMO2, SSR4, DIRAS2, FOSL2, IL1B, RPS3A, RPL36, RPL29, RPL34, RPL23A, IGF2BP2, SIPA1L3, SDHA, RPS28, TRAK1,
TDG, HOXA10, ST6GALNAC6, RPS4Y1, RBM10, RPL26L1, PRG4, SNX19, SSR2, PML, GFPT1, LGALS7B, DDX24, CROCC, SUCLG2, ZBTB18, PLOD2, KMT2A, CLEC11A, OPHN1, PREX2, NFIL3, RPS12, MYO18A, PRKAR1B,
AP4B1, RPS10, ZNF354B, BPTF, ARID5B, CHAF1B, LRP1B, EDN2, RPS24, RPL30, TPP1, HSPB1, SHANK2, FZD10, SNRPF, KIF12, RPL7A, DNAJB12, RFX7, NRDC, OXT, RPL19, MRPL14, USP36, TMPRSS11A,
MAP7D1, AJAP1, TBL2, TUBA4A, HIRA, GTF3C4, RPL38, PCBP2, SDF4, DACT1, RPL35, ADAMTS20, RPL22, RPS11, PLA2G4A, MAX, RBM39, TEX2, SMTN, PGD, MFHAS1, TUBB3, RPL15, PDS5B, RPS14,
RPLP0, RPLP1, SBNO2, FRMD6, RPSA, POLR3A, RAD50, RPL12, RPL17, RPLP2, GHRL, NPR1, DENND6B, ZNF541, RPS23, RPL36A, RPN2, MAGEB10, FN1, ANLN, MAP3K7, FRMPD4, RPL13A, SMARCA5, DNAH8,
TRAM1, SERPINH1, OBSCN, RPL27, SNRPD2, CAVIN3, ATM, TNS2, TNR, KALRN, CFAP91, SQOR, MUC5AC, RPL18, CTBP1, DIP2B, CDC26, ELFN1, ALPK3, RPL23, PPA2, RPL10A, FZR1, SACS, FAF2,
DYNC1LI1, QPCTL, KLF10, RPS6, UBTF, RBFA, ABCA9, CENPV, ZFHX3, ARFGAP1, MYO1D, AGK, ZC3H18, RPL24, JUN, H2AC4, ABCB1, RPS19, TXN, PTBP1, ZNF740, UBC, RPL35A, HNRNPC, EXOSC1,
NCOR2, PADI2, SMC6, RPS29, MYC, NPC1L1, ZNF106, HK1, RPS15A, RPS7, FASTKD1, SEC61A1, TRAP1, TNPO1, MAST4, PKM, PRR11, PDHA2, CEP170, PPIP5K2, SGO2, XYLT1, UBA1, IMMT, AHNAK2,
SUCLG1, SPATA31H1, YAF2, PSMA3, ACTC1, RPS27A, HOXB5, FLNA, ETV3, NCOR1, MRGBP, RIMS2, RPL28, MTRF1, RPS27L, PDLIM4, RPL37, PLEKHH1, ERBIN, ATP5F1C, CYP2U1, PALD1, RPP30, DHX58, GIP,
RPS9, MAP3K1, CDC42EP1, RPN1, DYNLRB1, PHF20, CKAP4, ARID4B, ZC3H7B, CSF1, NAIP, FAM117B, GSK3B, TRPM1, RPRD2, ITGAL, FANCM, RPS2, LCN12, RPS21, SAMD9L, RPL13, RPL7, POP4, ATP6V1D,
SEC61G, SEC61B, RPS27, CFL1, DDX51, BICRA, MAP1A, UBA52, RPL8, LBX2, AGPAT1, RPL37A, MED12L, SLC25A10, RPL11, BRD10, H3-3A, AHNAK, RPL3, ZNF703, TUBB6, RPL41, CDK5RAP2, MIDEAS, RBFOX2,
TRABD2A, C4A, POLG, GABRR1, SSR3, WIPF1, TENM2, ZZEF1, TRRAP, TUFM, MUC3A, CEP55, PHF6, KCNG3, RPS13, CALD1, SH3RF1, RPL27A, ARG1, INSM1, RPL21, CNOT4, PSMD2, FAU, PITX2,
RPL6, RPS25, MAGI1, KARS1, PRRC2A, EP400, GCG

Link: http://www.ncbi.nlm.nih.gov/gene/90701
